Congenital vertebral-cardiac-renal anomalies syndrome
Homo sapiens, Orphanet rare diseases and associated genes

A rare genetic multiple congenital anomalies/dysmorphic syndrome characterized by vertebral segmentation defects associated with cardiac (patent ductus arteriosus, atrial septal defect, hypoplastic left heart) and renal (hypoplastic kidneys, chronic kidney disease) anomalies. Additional reported features include limb defects, short stature, global developmental delay, intellectual disability, and sensorineural hearing loss, among others.

Identifier: ORPHA:521438
Parent terms: is a Rare syndrome with cardiac malformations; is a Multiple congenital anomalies/dysmorphic syndrome without intellectual disability; is a Rare syndromic genetic deafness; is a Syndromic renal or urinary tract malformation; is a Genetic multiple congenital anomalies/dysmorphic syndrome without intellectual disability

Associated genes (3):
- HAAO (3-hydroxyanthranilate 3,4-dioxygenase): disease-causing germline mutation(s) (loss of function), PMID:28792876
- KYNU (kynureninase): disease-causing germline mutation(s) (loss of function), PMID:28792876
- NADSYN1 (NAD synthetase 1): disease-causing germline mutation(s), PMID:31883644
